GO term: Schwann cell development
Species: Gallus gallus
Database: Gene Ontology annotations
Description: The process aimed at the progression of a Schwann cell over time, from initial commitment of the cell to a specific fate, to the fully functional differentiated cell. Schwann cells are found in the peripheral nervous system, where they insulate neurons and axons, and regulate the environment in which neurons function.
Identifier: GO:0014044
Parent terms: is a glial cell development; part of Schwann cell differentiation
Child terms with annotated genes: myelination in peripheral nervous system (8)
Aspect: biological process
Evidence codes: IEA electronic annotation

Genes annotated directly: involved in, IEA (7):
- ERBB2 (erb-b2 receptor tyrosine kinase 2)
- ERBB3 (erb-b2 receptor tyrosine kinase 3)
- GRB2 (growth factor receptor bound protein 2)
- HRAS (HRas proto-oncogene, GTPase)
- MAP2K1 (mitogen-activated protein kinase kinase 1)
- MAPK3 (mitogen-activated protein kinase 3)
- RAF1 (Raf-1 proto-oncogene, serine/threonine kinase)

Further genes annotated to more specific terms (8):
MPP5 ARHGEF10 NDRG1 MYOC SIRT2 CNTNAP1 A0A8V0YVX2 ADGRG6
